Gene set: regulation of wound healing
Species: Homo sapiens
Database: Harmonizome dataset GO Biological Process Annotations 2025
Description: Any process that modulates the rate, frequency, or extent of the series of events that restore integrity to a damaged tissue, following an injury. (Gene Ontology, GO_0061041)
Link: http://amigo.geneontology.org/amigo/term/GO:0061041
Set type: biological process
Association: gene-biological process associations from curated gene annotations
Measurement: association by literature curation

Genes (50):
- HRAS (HRas proto-oncogene, GTPase)
- CADM4 (cell adhesion molecule 4)
- ITGB1 (integrin subunit beta 1)
- F2R (coagulation factor II thrombin receptor)
- VIL1 (villin 1)
- PRKCE (protein kinase C epsilon)
- FOXA2 (forkhead box A2)
- TNFRSF12A (TNF receptor superfamily member 12A)
- INSL3 (insulin like 3)
- DUOX2 (dual oxidase 2)
- APCS (amyloid P component, serum)
- FGF13 (fibroblast growth factor 13)
- CLEC7A (C-type lectin domain containing 7A)
- EPHB2 (EPH receptor B2)
- ARFGEF1 (ARF guanine nucleotide exchange factor 1)
- HTN3 (histatin 3)
- SERPINE1 (serpin family E member 1)
- PLAU (plasminogen activator, urokinase)
- TMEM97 (transmembrane protein 97)
- DMTN (dematin actin binding protein)
- DUOX1 (dual oxidase 1)
- HTN1 (histatin 1)
- EPPK1 (epiplakin 1)
- CLDN4 (claudin 4)
- AJAP1 (adherens junctions associated protein 1)
- ALOX5 (arachidonate 5-lipoxygenase)
- MMRN1 (multimerin 1)
- TTF2 (transcription termination factor 2)
- REG3A (regenerating family member 3 alpha)
- PTK2 (protein tyrosine kinase 2)
- CD109 (CD109 molecule)
- CLDN1 (claudin 1)
- GP1BA (glycoprotein Ib platelet subunit alpha)
- OCLN (occludin)
- F2RL1 (F2R like trypsin receptor 1)
- ACTG1 (actin gamma 1)
- CASK (calcium/calmodulin dependent serine protein kinase)
- TNFAIP3 (TNF alpha induced protein 3)
- REG3G (regenerating family member 3 gamma)
- VTN (vitronectin)
- SRSF6 (serine and arginine rich splicing factor 6)
- CRK (CRK proto-oncogene, adaptor protein)
- SLC48A1 (solute carrier family 48 member 1)
- ANXA1 (annexin A1)
- CAV1 (caveolin 1)
- KANK1 (KN motif and ankyrin repeat domains 1)
- CLDN3 (claudin 3)
- HBEGF (heparin binding EGF like growth factor)
- ADRA2A (adrenoceptor alpha 2A)
- MYLK (myosin light chain kinase)
